Gene set: regulation of actin cytoskeleton reorganization
Species: Danio rerio
Database: FishEnrichr library Phenotype GeneRIF Predicted zscore
Set type: genes predicted for the term from their co-expression with genes already linked to it

Genes (94):
- itga5 (integrin subunit alpha 5)
- pdgfra (platelet-derived growth factor receptor, alpha polypeptide)
- ltbp3 (latent transforming growth factor beta binding protein 3)
- ajuba (ajuba LIM protein)
- csnk1da (casein kinase 1, delta a)
- jupa (junction plakoglobin a)
- plod1a (procollagen-lysine, 2-oxoglutarate 5-dioxygenase 1a)
- lama5 (laminin subunit alpha 5)
- il6st (interleukin 6 cytokine family signal transduce)
- foxc1a (forkhead box C1a)
- mdka (midkine a)
- mmp14a (matrix metallopeptidase 14a (membrane-inserted))
- mmp15a (matrix metallopeptidase 15a)
- cd2ap (CD2 associated protein)
- loxl3b (lysyl oxidase like 3b)
- pard6gb (par-6 family cell polarity regulator gamma b)
- ehd1b (EH domain containing 1b)
- acvrl1 (activin A receptor like type 1)
- timp2a (TIMP metallopeptidase inhibitor 2a)
- flii (FLII actin remodeling protein)
- gas6 (growth arrest specific 6)
- loxa (lysyl oxidase a)
- smad1 (SMAD family member 1)
- col1a1a (collagen, type I, alpha 1a)
- pdgfrb (platelet-derived growth factor receptor, beta polypeptide)
- adgra2 (adhesion G protein-coupled receptor A2)
- buc (bucky ball)
- prdm5 (PR domain containing 5)
- dusp6 (dual specificity phosphatase 6)
- svep1 (sushi, von Willebrand factor type A, EGF and pentraxin domain containing 1)
- cfl1l (cofilin 1 (non-muscle), like)
- adgrg6 (adhesion G protein-coupled receptor G6)
- notch2 (notch receptor 2)
- itga8 (integrin subunit alpha 8)
- gna12a (G protein subunit alpha 12a)
- ctnna1 (catenin alpha 1)
- mmp11b (matrix metallopeptidase 11b)
- yap1 (Yes1 associated transcriptional regulator)
- cav1 (caveolin 1)
- ahr2 (aryl hydrocarbon receptor 2)
- epcam (epithelial cell adhesion molecule)
- fn1b (fibronectin 1b)
- wls (Wnt ligand secretion mediator)
- cavin1b (caveolae associated protein 1b)
- ackr3b (atypical chemokine receptor 3b)
- itga6b (integrin subunit alpha 6b)
- lum (lumican)
- twist3 (twist3)
- mmp14b (matrix metallopeptidase 14b (membrane-inserted))
- vclb (vinculin b)
- myo1cb (myosin Ic, paralog b)
- ism1 (isthmin 1)
- foxc1b (forkhead box C1b)
- dpt (dermatopontin)
- myh9a (myosin, heavy chain 9a, non-muscle)
- rnf213a (ring finger protein 213a)
- itgb1a (integrin subunit beta 1a)
- fn1a (fibronectin 1a)
- col12a1b (collagen, type XII, alpha 1b)
- boc (BOC cell adhesion associated, oncogene regulated)
- cnn2 (calponin 2)
- kank2 (KN motif and ankyrin repeat domains 2)
- myo1b (myosin IB)
- ctsk (cathepsin K)
- and1 (actinodin1)
- lmx1ba (LIM homeobox transcription factor 1, beta a)
- angptl2b (angiopoietin like 2b)
- kitlga (kit ligand a)
- itgav (integrin subunit alpha V)
- tgfb3 (transforming growth factor, beta 3)
- sdc2 (syndecan 2)
- aqp3a (aquaporin 3a)
- creb3l2 (cAMP responsive element binding protein 3 like 2)
- tp63 (tumor protein p63)
- enpp2 (ectonucleotide pyrophosphatase/phosphodiesterase 2)
- sparc (secreted protein, acidic, cysteine-rich (osteonectin))
- igf2b (insulin like growth factor 2b)
- ephb4b (eph receptor B4b)
- ccdc80 (coiled-coil domain containing 80)
- mmp2 (matrix metallopeptidase 2)
- serpine1 (serpin peptidase inhibitor, clade E (nexin, plasminogen activator inhibitor type 1), member 1)
- slc25a25a (solute carrier family 25 member 25a)
- net1 (neuroepithelial cell transforming 1)
- rock2a (rho-associated, coiled-coil containing protein kinase 2a)
- fzd2 (frizzled class receptor 2)
- plxnb2a.1 (plexin b2a, tandem duplicate 1)
- dlx3b (distal-less homeobox 3b)
- cyp26b1 (cytochrome P450 family 26 subfamily B member 1)
- mylipa (myosin regulatory light chain interacting protein a)
- klf6a (KLF transcription factor 6a)
- col1a1b (collagen, type I, alpha 1b)
- hapln1a (hyaluronan and proteoglycan link protein 1a)
- runx2b (RUNX family transcription factor 2b)
- cdon (cell adhesion associated, oncogene regulated)
